# positive regulation of establishment of T cell polarity

Organism: Rattus norvegicus
Source: Gene Ontology annotations
Aspect: biological process
Evidence codes: IBA biological aspect of ancestor; IEA electronic annotation; ISO sequence orthology

Any process that activates or increases the frequency, rate or extent of establishment of T cell polarity.

Genes annotated directly (4):
- Abl1 (ABL proto-oncogene 1, non-receptor tyrosine kinase): involved in, IEA; ISO
- Abl2 (ABL proto-oncogene 2, non-receptor tyrosine kinase): involved in, IEA; ISO
- Dock8 (dedicator of cytokinesis 8): involved in, IBA; IEA; ISO
- Flot2 (flotillin 2): involved in, ISO

Identifier: GO:1903905
Synonyms: positive regulation of establishment of T lymphocyte polarity; positive regulation of establishment of T-cell polarity; positive regulation of establishment of T-lymphocyte polarity; positive regulation of T cell polarization; positive regulation of T lymphocyte polarization; positive regulation of T-cell polarization
Parent terms: is a positive regulation of T cell activation; is a regulation of establishment of T cell polarity
Regulates: positively regulates establishment of T cell polarity
